# SPAG5-AS1

Organism: Homo sapiens
Source: Enrichr library lncHUB lncRNA Co-Expression
Set type: genes whose expression correlates most with the named gene across public RNA-seq samples
Resource: https://amp.pharm.mssm.edu/lnchub/

Genes (100):
TGFBRAP1, PMS2, ARSG, DCAF7, KLHL12, DNAJC5, LASP1, CHD4, CLCN7, EARS2, NLE1, GRB2, SMCR8, NUFIP2, MCM3AP, GGNBP2, SMG8, GOSR1, PHF12, HARS2, FLOT2, GIT1, VPS53, LIG3, VPS18,
FTSJ3, SDF2, MAFG, HIF1AN, CCDC43, IARS2, IPO4, FNDC8, SPAG5, HHAT, POLR1A, RAD51D, RSKR, RPAP1, FAM222B, USP22, ERAL1, TAOK1, NSRP1, AP3D1, SUPT6H, SLX4, NEK8, TSGA13, COASY,
ADCY6, DDB1, SETSIP, TBC1D16, BLTP2, ZBED4, SARM1, TNFAIP1, BTBD9, TRAF4, GPR107, UBE2Z, VMA12, KPNB1, SLC38A12, RNF135, RIOX1, RNF40, HTT, PSME3, TRIM25, RUNDC1, CYB561D1, CSNK1D, BECN1,
MYO18A, NMT1, ZNF830, ANKRD52, ABHD15, AMMECR1L, SMG5, DDX42, PIGS, NLK, BLTP3A, GCN1, VAT1, EFTUD2, SOCS7, UNC119, COPG2, RPTOR, BLMH, PSKH1, POLDIP2, SSH2, PIGW, AP2B1, NPLOC4
